Set: Clobazam
Species: Homo sapiens
Database: Harmonizome dataset HMDB Metabolites of Enzymes
Link: http://www.hmdb.ca/metabolites/HMDB14493
Set type: metabolite
Association: protein-metabolite associations by manual literature curation
Measurement: association by literature curation

Genes (23):
- GABRR2 (gamma-aminobutyric acid type A receptor subunit rho2)
- GABRG3 (gamma-aminobutyric acid type A receptor subunit gamma3)
- GABRB3 (gamma-aminobutyric acid type A receptor subunit beta3)
- GABRA1 (gamma-aminobutyric acid type A receptor subunit alpha1)
- GABRR1 (gamma-aminobutyric acid type A receptor subunit rho1)
- CYP3A4 (cytochrome P450 family 3 subfamily A member 4)
- GABRA3 (gamma-aminobutyric acid type A receptor subunit alpha3)
- GABRG1 (gamma-aminobutyric acid type A receptor subunit gamma1)
- GABRG2 (gamma-aminobutyric acid type A receptor subunit gamma2)
- GABRR3 (gamma-aminobutyric acid type A receptor subunit rho3)
- CYP2C18 (cytochrome P450 family 2 subfamily C member 18)
- CYP2B6 (cytochrome P450 family 2 subfamily B member 6)
- GABRA4 (gamma-aminobutyric acid type A receptor subunit alpha4)
- GABRP (gamma-aminobutyric acid type A receptor subunit pi)
- GABRA6 (gamma-aminobutyric acid type A receptor subunit alpha6)
- GABRB1 (gamma-aminobutyric acid type A receptor subunit beta1)
- GABRA5 (gamma-aminobutyric acid type A receptor subunit alpha5)
- GABRA2 (gamma-aminobutyric acid type A receptor subunit alpha2)
- GABRQ (gamma-aminobutyric acid type A receptor subunit theta)
- GABRE (gamma-aminobutyric acid type A receptor subunit epsilon)
- CYP2C19 (cytochrome P450 family 2 subfamily C member 19)
- GABRB2 (gamma-aminobutyric acid type A receptor subunit beta2)
- GABRD (gamma-aminobutyric acid type A receptor subunit delta)
